Cell type: Tissue resident memory T(TRM) cell, Undefined
Species: Homo sapiens
Database: CellMarker 2.0
Papers: A cellular census of human lungs identifies novel cell states in health and in asthma. Nature medicine 2019 (PMID 31209336) | Single-cell transcriptomics of human T cells reveals tissue and activation signatures in health and disease. Nature communications 2019 (PMID 31624246) | Characteristics of TCR Repertoire Associated With Successful Immune Checkpoint Therapy Responses. Frontiers in immunology 2020 (PMID 33163002) | Memory T-Cell Heterogeneity and Terminology. Cold Spring Harbor perspectives in biology 2021 (PMID 33782027)
Tissue: Undefined
Condition: normal

Marker genes (8):
- ITGA1 (integrin subunit alpha 1): experiment (PMID 31624246)
- ITGAE (integrin subunit alpha E): reported as CD103; review (PMID 33163002, 33782027)
- CCL5 (C-C motif chemokine ligand 5): experiment (PMID 31209336)
- CD69 (CD69 molecule): review (PMID 33163002, 33782027)
- CCL4L2 (C-C motif chemokine ligand 4 like 2): experiment (PMID 31209336)
- GZMB (granzyme B): experiment (PMID 31209336)
- CCL4 (C-C motif chemokine ligand 4): experiment (PMID 31209336)
- CXCR6 (C-X-C motif chemokine receptor 6): experiment (PMID 31209336, 31624246)
